Disease: non-syndromic X-linked intellectual disability 103
Species: Homo sapiens
Database: Rat Genome Database disease ontology annotations
Description: A non-syndromic X-linked intellectual disability characterized by intellectual disability and facial feature anomalies that has material basis in hemizygous mutation in the KLHL15 gene on chromosome Xp22.11.
Identifier: DOID:0112020
Synonyms: INTELLECTUAL DISABILITY, X-LINKED 103; KLHL15-RELATED CONDITION; MRX103; XLID103; X-linked intellectual developmental disorder 103; X-linked mental retardation 103
Parent terms: is a non-syndromic X-linked intellectual disability; is a X-linked recessive disease
Evidence codes: IAGP association of genotype and phenotype

Genes annotated directly (1):
- KLHL15 (kelch like family member 15): IAGP from ClinVar; IAGP from OMIM; IAGP from ClinVar PMID:25741868
